Organism: Mus musculus
Source: CellMarker 2.0
Tissue: Colorectum
Condition: Colorectum Cancer

Marker genes (3):
- Fn1 (fibronectin 1): experiment (PMID 34548081)
- Cdh2 (cadherin 2): experiment (PMID 34548081)
- Vim (vimentin): experiment (PMID 34548081)

Cell type: Mesenchymal cell, Colorectum, Colorectum Cancer
Cell Ontology: CL:0008019
Papers: Single-cell DNA and RNA sequencing reveals the dynamics of intra-tumor heterogeneity in a colorectal cancer model. BMC biology 2021 (PMID 34548081)
